Organism: Homo sapiens
Source: miEAA, miRPathDB GO Biological process mature

microRNAs (1):
hsa-miR-27a-3p

microRNA set: amino acid transport
